Organism: Homo sapiens
Source: Enrichr library lncHUB lncRNA Co-Expression
Set type: genes whose expression correlates most with the named gene across public RNA-seq samples
Resource: https://amp.pharm.mssm.edu/lnchub/

Genes (100):
- KATNAL2 (katanin catalytic subunit A1 like 2)
- UST (uronyl 2-sulfotransferase)
- ZNF441 (zinc finger protein 441)
- SLC26A7 (solute carrier family 26 member 7)
- LPCAT2 (lysophosphatidylcholine acyltransferase 2)
- IVD (isovaleryl-CoA dehydrogenase)
- CALR3 (calreticulin 3)
- INPP5J (inositol polyphosphate-5-phosphatase J)
- RILP (Rab interacting lysosomal protein)
- FRMD3 (FERM domain containing 3)
- MPPE1 (metallophosphoesterase 1)
- TXNL1 (thioredoxin like 1)
- CATSPERE (catsper channel auxiliary subunit epsilon)
- ZNF433 (zinc finger protein 433)
- AKTIP (AKT interacting protein)
- XPA (XPA, DNA damage recognition and repair factor)
- ZNF793 (zinc finger protein 793)
- SLC2A11 (solute carrier family 2 member 11)
- PTGR2 (prostaglandin reductase 2)
- TMT1A (thiol methyltransferase 1A)
- VSTM4 (V-set and transmembrane domain containing 4)
- JADE1 (jade family PHD finger 1)
- LRRC2 (leucine rich repeat containing 2)
- SLC25A29 (solute carrier family 25 member 29)
- PAX8 (paired box 8)
- FBXL9P (F-box and leucine rich repeat protein 9, pseudogene)
- ENTREP1 (endosomal transmembrane epsin interactor 1)
- GOLGA8A (golgin A8 family member A)
- LYRM9 (LYR motif containing 9)
- NPM2 (nucleophosmin/nucleoplasmin 2)
- TG (thyroglobulin)
- ZNF844 (zinc finger protein 844)
- NALF2 (NALCN channel auxiliary factor 2)
- C16orf46 (chromosome 16 open reading frame 46)
- NKX2-1 (NK2 homeobox 1)
- DUOX2 (dual oxidase 2)
- ZNF527 (zinc finger protein 527)
- OTOS (otospiralin)
- NDUFA5 (NADH:ubiquinone oxidoreductase subunit A5)
- DNAJC28 (DnaJ heat shock protein family (Hsp40) member C28)
- C3orf18 (chromosome 3 open reading frame 18)
- LIPG (lipase G, endothelial type)
- ZNF529 (zinc finger protein 529)
- PEBP1 (phosphatidylethanolamine binding protein 1)
- NEBL (nebulette)
- YAF2 (YY1 associated factor 2)
- RAP1GAP (RAP1 GTPase activating protein)
- CLN5 (CLN5 lysosomal BMP synthase)
- ZNF571 (zinc finger protein 571)
- TSHR (thyroid stimulating hormone receptor)
- ZNF493 (zinc finger protein 493)
- RNF146 (ring finger protein 146)
- BDH2 (3-hydroxybutyrate dehydrogenase 2)
- NR3C2 (nuclear receptor subfamily 3 group C member 2)
- ID4 (inhibitor of DNA binding 4)
- ZNF10 (zinc finger protein 10)
- C16orf89 (chromosome 16 open reading frame 89)
- PDE8B (phosphodiesterase 8B)
- TPMT (thiopurine S-methyltransferase)
- SMIM5 (small integral membrane protein 5)
- SLC26A4 (solute carrier family 26 member 4)
- SPATA31G1 (SPATA31 subfamily G member 1)
- IYD (iodotyrosine deiodinase)
- SDSL (serine dehydratase like)
- HHEX (hematopoietically expressed homeobox)
- LINC03043 (long independently transcribed non-coding RNA 3043)
- ZMAT1 (zinc finger matrin-type 1)
- NICN1 (nicolin 1, tubulin polyglutamylase complex subunit)
- MTERF2 (mitochondrial transcription termination factor 2)
- NDUFB2 (NADH:ubiquinone oxidoreductase subunit B2)
- BORCS7 (BLOC-1 related complex subunit 7)
- CREBRF (CREB3 regulatory factor)
- GRIN2C (glutamate ionotropic receptor NMDA type subunit 2C)
- BEND7 (BEN domain containing 7)
- ZNF382 (zinc finger protein 382)
- RAPGEF3 (Rap guanine nucleotide exchange factor 3)
- KCNJ16 (potassium inwardly rectifying channel subfamily J member 16)
- ZNF570 (zinc finger protein 570)
- CPQ (carboxypeptidase Q)
- TRMT9B (tRNA methyltransferase 9B (putative))
- ZNF763 (zinc finger protein 763)
- RECQL5 (RecQ like helicase 5)
- ZNF730 (zinc finger protein 730)
- MROH7 (maestro heat like repeat family member 7)
- GOLGA8B (golgin A8 family member B)
- CAPS2 (calcyphosine 2)
- RGL3 (ral guanine nucleotide dissociation stimulator like 3)
- SDC2 (syndecan 2)
- ACBD5 (acyl-CoA binding domain containing 5)
- BBIP1 (BBSome interacting protein 1)
- NDFIP1 (Nedd4 family interacting protein 1)
- ZNF891 (zinc finger protein 891)
- ISCU (iron-sulfur cluster assembly enzyme)
- ELAC1 (elaC ribonuclease Z 1)
- ST6GAL2 (ST6 beta-galactoside alpha-2,6-sialyltransferase 2)
- MUC15 (mucin 15, cell surface associated)
- KCNAB1 (potassium voltage-gated channel subfamily A regulatory beta subunit 1)
- ZNF540 (zinc finger protein 540)
- CC2D2B (coiled-coil and C2 domain containing 2B)
- PLPP3 (phospholipid phosphatase 3)

Set: LINC02673
